Organism: Homo sapiens
Source: Enrichr library BioPlex 2017
Set type: proteins that physically interact with the named protein or belong to its complex
Resource: http://bioplex.hms.harvard.edu/

Genes (11):
CDH5, GJB7, SDC1, PROZ, CDH8, P4HA2, S1PR2, CPA5, CTNNA3, TACR1, CYP2S1

Set: ARVCF
